# ITGB1

Organism: Homo sapiens
Source: Harmonizome dataset Pathway Commons Protein-Protein Interactions
Set type: interacting protein
Association: protein-protein associations from low-throughput or high-throughput protein-protein interaction data
Measurement: association by data aggregation

integrin, beta 1 (fibronectin receptor, beta polypeptide, antigen CD29 includes MDF2, MSK12). Integrins are heterodimeric proteins made up of alpha and beta subunits. At least 18 alpha and 8 beta subunits have been described in mammals. Integrin family members are membrane receptors involved in cell adhesion and recognition in a variety of processes including embryogenesis, hemostasis, tissue repair, immune response and metastatic diffusion of tumor cells. This gene encodes a beta subunit. Multiple alternatively spliced transcript variants which encode different protein isoforms have been found for this gene. [provided by RefSeq, Jul 2008] (NCBI Entrez Gene Database, 3688)

Genes (1210):
A2M, AARS1, ABCE1, ABCF1, ABO, ACACA, ACADS, ACADVL, ACAT1, ACBD5, ACLY, ACO2, ACOT13, ACP1, ACP2, ACSL3, ACSL5, ACSM3, ACTB, ACTBL2, ACTG1, ACTN1, ACTN4, ACTR2, ACTR3,
ADAM10, ADAM12, ADAM15, ADAM17, ADAM2, ADAM9, ADAP1, ADD1, ADD3, ADGRE5, ADGRF5, ADNP, AFDN, AFG3L2, AGFG1, AGPAT5, AGPS, AGR2, AHCTF1, AHCY, AHNAK, AHSG, AIMP2, AIP, AK2,
AKAP8, AKR1C1, AKT1, ALB, ALDH18A1, ALDH1B1, ALDOA, ALPI, ALYREF, ANGPTL4, ANKHD1, ANKS1B, ANP32B, ANXA1, ANXA11, ANXA2, ANXA3, ANXA5, ANXA6, AP1B1, AP2A1, AP2A2, AP2B1, AP2M1, AP2S1,
AP3D1, AP3S1, APMAP, APOBEC3C, APOE, APRT, ARAP1, ARCN1, ARF1, ARF3, ARF4, ARF5, ARF6, ARHGAP1, ARHGAP5, ARHGAP8, ARHGEF1, ARHGEF10L, ARHGEF7, ARL1, ARL2, ARPC3, ARPC4, ASAH1, ASNS,
ATAD3A, ATF2, ATP1A1, ATP1B3, ATP2A2, ATP2A3, ATP5F1A, ATP5F1B, ATP5F1C, ATP5PO, ATP6AP1, ATP6V1B2, B3GAT3, BAG2, BAG6, BASP1, BCAP31, BLVRB, BMP2K, BOLA2, BPNT1, BROX, BSG, BTD, BTN2A1,
BYSL, BZW1, BZW2, C1QBP, CACYBP, CALM1, CALR, CALU, CAMK2A, CAMK2G, CAND1, CANX, CAP1, CAPRIN1, CAPZA1, CAPZB, CAV1, CBX3, CCAR1, CCDC9, CCN3, CCT2, CCT3, CCT4, CCT5,
CD109, CD151, CD19, CD276, CD36, CD44, CD46, CD47, CD53, CD55, CD59, CD63, CD81, CD82, CD9, CDC42, CDC42BPB, CDCP1, CDH1, CDK1, CEACAM1, CEACAM6, CEACAM8, CEBPZ, CELF2,
CFL1, CHAD, CHD4, CHMP2A, CHMP4B, CKAP5, CLASP1, CLDN11, CLDN3, CLIC1, CLIC2, CLIC4, CLIC5, CLN5, CLNS1A, CLPTM1, CLTA, CLTB, CLTC, CLU, CNBP, CNN2, CNOT1, CNOT9, COASY,
COBLL1, COL18A1, COL1A1, COL5A1, COL6A3, COLGALT1, COMT, COPA, COPB1, COPB2, COPE, COPZ1, CORO1B, CORO1C, CPM, CPNE1, CPSF6, CPSF7, CPT1A, CRKL, CRTAP, CS, CSE1L, CSF2RB, CSK,
CSNK1A1, CSNK1A1L, CSNK2A1, CSNK2B, CSPG4, CST4, CSTA, CTNNA1, CTNNB1, CTNND1, CTSD, CTSH, CTTN, CUL3, CYC1, CYCS, CYFIP1, CYTH1, CYTH2, CYTH3, DAAM1, DAB2, DAG1, DBN1, DDB1,
DDOST, DDX1, DDX18, DDX21, DDX39B, DDX41, DDX42, DDX47, DDX6, DES, DHCR7, DHX15, DHX16, DHX30, DHX33, DHX9, DIAPH1, DIMT1, DLD, DNAJB1, DNASE2, DNM2, DNMT1, DOCK8, DOK1,
DPP7, DRG1, DSG1, DSG2, DSTN, DTYMK, DUSP23, DYNC1H1, DYNC1I2, DYNC1LI1, DYNC1LI2, E2F3, ECE1, ECPAS, EDC4, EEF1A1, EEF1B2, EEF1D, EEF1E1, EEF2, EFTUD2, EGF, EGFR, EHD1, EHD4,
EIF2S3, EIF3B, EIF3C, EIF3F, EIF3K, EIF3M, EIF4A1, EIF4A3, EIF4H, EIF5, EIF5A, EIF5B, EIF6, ELAVL1, EMC1, EMD, EMG1, EMILIN1, EML4, ENG, ENO1, ENOX2, EPB41, EPB41L1, EPB41L2,
EPCAM, EPHA2, EPN1, EPS15, EPS15L1, EPS8, ERAP1, ERLIN1, ERLIN2, ERO1A, ERP29, ESD, ESYT1, ESYT2, ETHE1, EYS, EZR, FABP3, FANCI, FAR2, FARSB, FASN, FAU, FBLN1, FBN1,
FBXO2, FBXO6, FCHO2, FDFT1, FEN1, FERMT3, FH, FHL2, FKBP10, FKBP4, FKBP9, FLNA, FLNB, FLNC, FLOT1, FLOT2, FLT4, FN1, FNTA, FOLR1, FSCN1, FUBP1, FUS, FYN, G3BP1,
G6PD, GAA, GALE, GALK1, GANAB, GAPDH, GAR1, GART, GBA1, GCN1, GDI2, GET3, GET4, GLMP, GLRX3, GLS, GLUD1, GLUD2, GMPS, GNAI2, GNAI3, GNB1, GNB1L, GNB2, GNPAT,
GNS, GOLGA7, GP1BB, GPA33, GPAM, GPD2, GRIA1, GRIA2, GRIA3, GRIA4, GRPEL1, GSTK1, GSTO1, GSTP1, GTPBP2, GTPBP4, GULP1, GUSB, H1-10, H1-5, H2AC1, H2AZ2, H2BC11, H2BC12L, H4C6,
HADHA, HADHB, HBA2, HBG1, HBZ, HDAC1, HEATR1, HELLS, HEXA, HIP1, HK1, HK2, HLA-A, HLA-B, HLA-DRB1, HLA-H, HLTF, HMGA1, HMGB1, HMGB2, HNRNPDL, HNRNPF, HNRNPH1, HNRNPH2, HNRNPK,
HNRNPU, HP1BP3, HSD17B4, HSDL2, HSP90AA1, HSP90AB1, HSP90B1, HSPA13, HSPA1B, HSPA5, HSPA6, HSPA9, HSPB1, HSPD1, HSPE1, HSPG2, HSPH1, HYOU1, ICAM4, IDI1, IFIT5, IGF1R, IGF2BP2, IGF2BP3, IGF2R,
IGFBP2, IGLL1, IGSF8, ILF2, ILF3, ILK, IMMT, IMPA1, IMPDH2, INTS3, INTS5, INTS6, IPO4, IPO5, IPO7, IQGAP1, IQGAP2, ITGA1, ITGA10, ITGA11, ITGA2, ITGA3, ITGA4, ITGA5, ITGA6,
ITGA7, ITGA8, ITGA9, ITGAV, ITGB1BP1, ITGB1BP2, ITGB3, ITGB4, ITGB5, ITSN2, IWS1, JAM2, JAML, JCHAIN, KANK2, KARS1, KAT2A, KCNJ15, KDM1A, KDR, KIDINS220, KIF5B, KPNA2, KPNB1, KRAS,
KRT1, KRT10, KRT14, KRT18, KRT2, KRT31, KRT5, KRT7, KRT8, KRT9, L1CAM, L3MBTL3, LAMA1, LAMA4, LAMA5, LAMC1, LAMP1, LAMP2, LAMTOR5, LARP1, LASP1, LBR, LCP1, LDHA, LDHB,
LGALS1, LGALS3, LGALS3BP, LGALS4, LGALS8, LLGL2, LMNA, LMNB1, LNPEP, LONP1, LPCAT2, LRBA, LRP8, LRPPRC, LRRC57, LRRC59, LRRFIP1, LSM12, LYN, LYPLA1, LYPLA2, M6PR, MACF1, MACROD1, MAGED2,
MAN2B1, MAP4, MAP4K4, MAPK1, MAPRE1, MARCKS, MARCKSL1, MATR3, MCAM, MCM2, MCM3, MCM4, MCM6, MDH2, MDN1, MIF, MME, MMP2, MMP9, MOGS, MPP1, MPZL1, MRPL13, MRPL43, MRPS23,
MRPS28, MRPS34, MRPS6, MRTO4, MSH2, MSH6, MSI2, MSN, MTREX, MUC13, MX1, MYBBP1A, MYDGF, MYH10, MYH14, MYH9, MYL12A, MYL12B, MYL4, MYL6, MYL6B, MYO10, MYO18A, MYO1A, MYO1B,
MYO1C, MYO1D, MYO1E, MYO6, NAA15, NAA38, NACA, NAPA, NAPG, NARS1, NAT10, NCAPG, NCBP1, NCEH1, NCKIPSD, NCSTN, NDUFA2, NDUFA5, NDUFA9, NDUFS1, NDUFS3, NDUFV2, NECAP2, NEO1, NF2,
NHP2, NID1, NIPSNAP1, NIPSNAP2, NME1, NME2P1, NMRK2, NOC2L, NOLC1, NOMO1, NONO, NOP56, NOP58, NOTCH3, NPC1, NPLOC4, NPM1, NSDHL, NSF, NT5E, NTPCR, NUCLEOLIN, NUDC, NUDT4, NUMA1,
NUP155, NUP188, NUP205, NUP210, NUP93, NUP98, OAT, OLA1, P3H1, P4HA1, P4HB, P4HTM, PA2G4, PAFAH1B2, PAFAH1B3, PAICS, PARP1, PCBP1, PCLO, PCM1, PCNA, PCYOX1, PDAP1, PDCD10, PDCD5,
PDCD6, PDHA1, PDHB, PDIA3, PDIA4, PDIA6, PDLIM5, PDS5A, PDZD8, PECAM1, PELP1, PES1, PFDN2, PFKL, PFKP, PFN1, PGAM1, PGAM5, PGAP1, PGK1, PHACTR4, PHB1, PHB2, PHF5A, PHGDH,
PHLDB1, PI4KA, PICALM, PIGR, PIGS, PIGT, PIP, PITPNB, PKM, PKN2, PLA2G15, PLAUR, PLCB3, PLEC, PLEK2, PLLP, PLOD1, PLOD2, PLOD3, PLPP3, PLS1, PLXNB2, PMM1, PMVK, PNP,
PODXL2, POFUT4, POLG, POLR1C, POLR2C, POTEE, PPFIA3, PPIA, PPIB, PPID, PPIF, PPIH, PPP1CA, PPP1CB, PPP1CC, PPP2CA, PPP2R1A, PPT1, PRDX1, PRDX3, PRDX5, PRDX6, PRKACA, PRKACB, PRKACG,
PRKAR1A, PRKAR1B, PRKCA, PRKCB, PRKCE, PRKCZ, PRKDC, PRMT1, PRMT5, PRNP, PROCR, PRPF19, PRPF4, PRPF8, PRPS2, PRRC1, PSAP, PSMA2, PSMA3, PSMA4, PSMA5, PSMA6, PSMA7, PSMB1, PSMB2,
PSMB3, PSMB5, PSMB6, PSMC5, PSMC6, PSMD11, PSMD12, PSMD13, PSMD2, PSMD3, PSMD9, PSME3, PSMG1, PSMG2, PTGES2, PTGES3, PTGFRN, PTK2, PTK2B, PTP4A3, PTPN1, PTPN11, PTPN9, PTTG1IP, PUF60,
PXN, PYCR2, QARS, QKI, RAB10, RAB11A, RAB11B, RAB12, RAB13, RAB14, RAB15, RAB1A, RAB21, RAB25, RAB2A, RAB2B, RAB35, RAB5A, RAB5B, RAB5C, RAB6A, RAB7A, RAB8A, RAB8B, RABGAP1,
RABL6, RAC1, RAC2, RACK1, RAE1, RALA, RALB, RALY, RAN, RANBP1, RANBP9, RANGAP1, RAP1A, RAP1B, RAP2B, RB1, RBBP4, RBM12, RBSN, RCC1, RCC2, RDX, RELN, REPS1, RFC1,
RGS12, RHEB, RHOB, RHOC, RHOG, RHOT1, RHOT2, RNH1, RPA1, RPA2, RPA3, RPL10, RPL10A, RPL12, RPL13A, RPL14, RPL15, RPL17, RPL18, RPL18A, RPL19, RPL21, RPL23, RPL23A, RPL24,
RPL26, RPL27A, RPL28, RPL29, RPL3, RPL31, RPL32, RPL35, RPL36, RPL38, RPL4, RPL5, RPL6, RPL7, RPL8, RPLP0, RPLP2, RPN1, RPN2, RPRD1B, RPS10, RPS15, RPS16, RPS19, RPS2,
RPS23, RPS24, RPS25, RPS26, RPS27L, RPS3, RPS6KB1, RPS7, RPS8, RRAS, RSU1, RTCB, RTN4, RTRAF, RUVBL2, S100A10, S100A11, S100A2, S100A7, S100A8, SAMHD1, SAR1A, SAR1B, SARNP, SARS1,
SART3, SCAP, SCARB1, SCARB2, SCCPDH, SCD, SCP2, SCRIB, SDCBP, SEC22B, SEC23B, SEC24C, SEC31A, SEC61A1, SEC61B, SEL1L, SEPTIN11, SEPTIN2, SEPTIN7, SEPTIN9, SERPINA1, SERPINH1, SET, SETD3, SF1,
SF3A3, SF3B1, SF3B3, SFMBT1, SFN, SFPQ, SFXN1, SGPL1, SGSH, SHARPIN, SHMT2, SHOC2, SIAE, SIPA1, SLC16A3, SLC1A5, SLC25A1, SLC25A10, SLC25A11, SLC25A12, SLC25A13, SLC25A24, SLC25A3, SLC25A4, SLC25A5,
SLC25A6, SLC27A4, SLC2A1, SLC2A14, SLC2A3, SLC3A2, SLC44A1, SLC7A1, SLC7A6, SLIRP, SLK, SMAP2, SMARCA1, SMARCA4, SMCHD1, SMPD4, SNAP23, SNAP29, SNAPIN, SND1, SNRNP70, SNRPA, SNRPA1, SNRPB, SNRPD3,
SNRPE, SNU13, SNX2, SNX5, SP1, SPP1, SPTAN1, SPTBN1, SQOR, SRC, SRI, SRM, SRP14, SRP54, SRP68, SRP72, SRP9, SRPK1, SRSF1, SRSF3, SRSF9, SSB, SSBP1, SSR1, SSRP1,
ST13, STARD10, STAT5B, STIP1, STOM, STON2, STRAP, STT3A, STT3B, STX3, STX4, STXBP3, STXBP5, SUB1, SUMF1, SUN2, SUPT5H, SYNCRIP, SYNGR2, TACSTD2, TAGLN2, TALDO1, TARS1, TBC1D15, TBC1D4,
TCERG1, TCF7L2, TCP1, TECR, TFAM, TFRC, TGFB1I1, TGM2, TGOLN2, THBS1, THBS2, THOC2, TIA1, TIMM9, TIMP2, TK1, TKT, TLN1, TMED10, TMEM109, TMEM33, TMOD2, TMOD3, TMPO, TMX1,
TMX3, TNC, TNS2, TNXB, TOMM34, TOMM70, TOP1, TOP2A, TPBG, TPD52, TPD52L2, TPI1, TPM1, TPM3, TPM4, TPP1, TPR, TRAP1, TRAPPC3, TREML2, TRIM23, TRIM28, TRRAP, TSPAN14, TSPAN3,
TSPAN4, TSPAN7, TSPAN8, TSPAN9, TSPEAR, TTC39B, TTC9C, TTLL12, TUBA1A, TUBB, TUBB4A, TUBB4B, TUBB6, TUFM, TXN, TXNDC15, TXNDC5, TYMS, U2AF1, U2AF2, UBA52, UBC, UBE2L3, UBE2M, UBE2N,
UBE2NL, UBL5, UBQLN2, UBR4, UCK2, UPF2, UQCRC1, UQCRC2, USP15, USP39, UTP18, VAMP8, VAPA, VASP, VCAM1, VCAN, VCL, VCP, VDAC1, VDAC2, VDAC3, VEGFA, VEGFD, VIM, VLDLR,
VPS26A, VPS28, VPS35, VPS37C, VPS4B, VPS51, VSNL1, VTA1, VTN, WASHC2C, WASHC3, WASHC4, WDR36, WRN, XPO1, XPO7, XRCC5, XRCC6, YARS1, YBX1, YES1, YTHDF2, YWHAB, YWHAE, YWHAG,
YWHAH, YWHAQ, YWHAZ, ZBED4, ZC3H11A, ZC3H15, ZNF148, ZNF300, ZW10, ZYX

Link: http://www.ncbi.nlm.nih.gov/gene/3688
